Organism: Danio rerio
Source: Gene Ontology annotations
Aspect: biological process
Evidence codes: IBA biological aspect of ancestor

Genes annotated directly (1):
- psmg1: involved in, IBA

GO term: proteasome core complex assembly
The aggregation, arrangement and bonding together of a mature, active 20S proteasome core particle complex that does not contain any regulatory particles.
Identifier: GO:0080129
Synonyms: 20S proteasome assembly
Parent terms: is a proteasome assembly
